# Lymphoma, B-Cell

Organism: Homo sapiens
Source: miEAA, HMDD precursor

microRNAs (38):
- hsa-mir-143
- hsa-mir-145
- hsa-mir-146a
- hsa-mir-150
- hsa-mir-155
- hsa-mir-15a
- hsa-mir-16-1
- hsa-mir-17
- hsa-mir-181a-1
- hsa-mir-181a-2
- hsa-mir-18a
- hsa-mir-193b
- hsa-mir-195
- hsa-mir-199a-1
- hsa-mir-199a-2
- hsa-mir-19a
- hsa-mir-19b-1
- hsa-mir-19b-2
- hsa-mir-204
- hsa-mir-20a
- hsa-mir-21
- hsa-mir-214
- hsa-mir-22
- hsa-mir-224
- hsa-mir-26b
- hsa-mir-28
- hsa-mir-29a
- hsa-mir-29b-1
- hsa-mir-29b-2
- hsa-mir-29c
- hsa-mir-30e
- hsa-mir-34a
- hsa-mir-377
- hsa-mir-9-1
- hsa-mir-9-2
- hsa-mir-9-3
- hsa-mir-92a-1
- hsa-mir-92a-2
